Organism: Gallus gallus
Source: Gene Ontology annotations
Aspect: biological process
Evidence codes: IBA biological aspect of ancestor; IEA electronic annotation; ISS sequence or structural similarity

Genes annotated directly (4):
- MLLT11 (myeloid/lymphoid or mixed-lineage leukemia; translocated to, 11): involved in, IBA; IEA
- BID (BH3 interacting domain death agonist): involved in, IEA; ISS; IBA
- FAM162BL (family with sequence similarity 162 member B like): involved in, IBA
- FAM162A (family with sequence similarity 162 member A): involved in, IBA; IEA

Genes annotated directly: involved in, IEA (4):
BNIP3, TNFSF10, MMP9, PINK1

GO term: positive regulation of release of cytochrome c from mitochondria
Any process that increases the rate, frequency or extent of release of cytochrome c from mitochondria, the process in which cytochrome c is enabled to move from the mitochondrial intermembrane space into the cytosol, which is an early step in apoptosis and leads to caspase activation.
Identifier: GO:0090200
Parent terms: is a positive regulation of organelle organization; is a regulation of release of cytochrome c from mitochondria
Regulates: positively regulates release of cytochrome c from mitochondria
